Organism: Candida albicans SC5314
Source: Gene Ontology annotations
Aspect: biological process
Evidence codes: IEA electronic annotation

Genes annotated directly (1):
- SOG2 (Sog2p): acts upstream of or within, IEA

GO term: positive regulation of establishment of bipolar cell polarity regulating cell shape
Any process that increases the rate, frequency or extent of the establishment of bipolar cell polarity that regulates the shape of a cell.
Identifier: GO:0061161
Parent terms: is a regulation of establishment of bipolar cell polarity regulating cell shape; is a positive regulation of establishment of bipolar cell polarity; is a positive regulation of establishment or maintenance of bipolar cell polarity regulating cell shape
